URB2 (Saccharomyces cerevisiae): relations recorded in curated interaction databases

URB2 interacts with ARG1 (IntAct) [PMID 16429126]; BMS1 (IntAct) [PMID 16429126]; HAS1 (IntAct) [PMID 16429126]; NIP7 (IntAct) [PMID 16429126]; NOC4 (BioGRID) [PMID 29361028]; NOP2 (IntAct) [PMID 16429126]; NOP58 (BioGRID) [PMID 21558325]; OGG1 (IntAct) [PMID 16554755]; PRC1 (IntAct) [PMID 16429126]; PWP1 (IntAct) [PMID 16429126]; RAD53 (IntAct) [PMID 16554755]; RPF1 (IntAct/BioGRID) [PMID 16429126, 25877921]; RPL23A (IntAct) [PMID 16429126]; RPL27A (IntAct) [PMID 16429126]; RPL3 (BioGRID) [PMID 21926967]; RPL37A (BioGRID) [PMID 23268442]; RPL5 (BioGRID) [PMID 19789271]; SSA1 (IntAct) [PMID 19536198]; SSA2 (IntAct) [PMID 19536198]; TYW1 (IntAct) [PMID 16429126]; URB1 (IntAct/BioGRID) [PMID 15226434, 16429126, 17145778, 25877921].
URB2 is in a complex with URB1 (IntAct) [PMID 14681455].